Pathway: Negative regulation of FGFR1 signaling
Species: Rattus norvegicus
Database: Reactome, Enrichment Map gene sets
Identifier: R-RNO-5654726.1
Note: members projected from human orthologs

Genes (32):
Fgf6, Fgf3, Fgf10, Fgf4, Fgf5, Cbl, Ubbl1, Braf, Ubc, Frs2, Ppp2ca, Fgf22, Mknk1, Ptpn11, Rps27a, Fgf20, Src, Kl, Spry2, Mapk3, Grb2, Mapk1, Fgf9, Fgf1, Fgf23,
Fgf8, Fgfr1, Ppp2r1a, Fgf17, Ppp2cb, Fgf2, Ubb
